Organism: Homo sapiens
Source: Enrichr library DepMap CRISPR GeneDependency CellLines 2023
Set type: genes whose CRISPR knockout reduces the fitness of a cancer cell line
Resource: https://depmap.org/

Genes (425):
AARS2, AASDHPPT, ABHD15, ACD, ACSL3, ADAM11, ADAT2, ADAT3, AGO1, AIFM1, AKAP8L, AKR1B15, ALG10B, AMFR, AMY2A, ANKRD11, ANKRD52, ANKS6, ARHGAP11A, ARID1B, ARID2, ARPC2, ASH2L, ASNS, ATP23,
ATP5MC1, ATP5ME, ATP5MG, ATRX, ATXN10, AURKAIP1, B3GALT6, BAP1, BARD1, BAZ1B, BBLN, BIRC6, BLTP2, BMPR1A, BRAT1, BRD2, BRD7, C19orf25, C1orf74, C1QBP, C3orf38, C9orf78, CBFB, CCDC137, CCDC6,
CCND3, CCNF, CDC25B, CDC42SE1, CDIN1, CDK5RAP3, CDK6, CDS2, CENPP, CEP55, CHTF18, CIRSR, CNN2, COG2, COG4, COG6, COG7, COIL, COP1, CPD, CRK, CTC1, CTDNEP1, CUL2, CXCL2,
CYB5B, CYFIP1, DAXX, DCAF4, DCTN1, DDA1, DDI2, DDX19A, DDX28, DEFB129, DET1, DHX35, DICER1, DLG5, DNLZ, DNM3, DOLK, DPH1, DPH2, DPH5, DPH6, DPM3, DPY30, DRAP1, DRG1,
EAF1, EFHD2, EIF5AL1, EIF5B, ELAVL1, EMC1, EMC4, EPOP, ERAL1, ESCO2, EXOC2, EXT1, EXT2, EXTL3, FAM50A, FASN, FERMT2, FGFR1, FGFR1OP2, FOSL1, FOXA2, FOXF1, FOXK1, FOXO3, FURIN,
GAB1, GATC, GCN1, GET1, GET4, GFM1, GGNBP2, GJA3, GLRX5, GMNN, GNAQ, GOLGA6L6, GOLGA8N, GOLGA8R, GOLT1B, GPAT2, GPATCH1, GPI, GUCA2A, H2AC25, H2AC8, H2BC26, HAP1, HEATR3, HEMK2,
HIGD2A, HNRNPA2B1, HOXB3, HSD17B10, HSD17B12, HSF1, HSPA14, ID3, IDH3A, IER3IP1, IGFBP1, ILK, IMMT, ITGAV, ITGB5, KAT7, KCNJ9, KCTD10, KDM8, KIF14, KIF15, KLF16, KMT2B, KNTC1, KRTAP10-9,
KRTAP4-3, KRTAP4-8, KRTAP9-6, LAGE3, LCN10, LDB1, LENG1, LGALS9, LGALS9B, LIMD2, LMNA, LMNB1, LSM14A, MANF, MBTPS2, MCMBP, MEAF6, MED10, MED25, MED7, MEN1, MESD, MET, METTL1, METTL17,
MICOS10, MIMS1, MPV17L2, MRE11, MRM2, MRPL15, MRPL17, MRPL19, MRPL2, MRPL20, MRPL22, MRPL23, MRPL28, MRPL3, MRPL40, MRPL44, MRPL46, MRPL48, MRPL50, MRPL54, MRPL58, MRPL9, MRPS15, MRPS18B, MRPS2,
MRPS27, MRPS30, MRPS35, MRPS6, MRPS9, MSL1, MT2A, NACA2, NACC1, NAF1, NDST1, NDUFA13, NDUFA6, NDUFB4, NFE2L1, NFE2L3, NFKBIE, NFRKB, NFYA, NGRN, NIPBL, NOA1, NPEPPS, NR2C2AP, NSMCE1,
NSMCE2, NSUN4, NUP35, NUP58, NUTM2A, OR4K1, OR6C6, ORC3, PAXIP1, PDCD6IP, PDCL, PDCL3, PDE12, PDK2, PDS5A, PGAP2, PIGC, PIGO, PIGS, PIGV, PIGY, PKN2, PLEKHM1, PMVK, PNISR,
PNKP, PNMA1, POC1A, POLQ, POLR1G, POT1, POTEH, PPIH, PRAMEF18, PRB2, PRDM10, PRKAR1A, PRORP, PRRC2A, PRRC2C, PSME3, PSMG1, PTBP1, PTK2, PTTG1, PUM1, PUS3, PXN, PYURF, QRSL1,
RAB18, RAB1A, RAB6A, RABL2A, RALBP1, RANBP3, RARS2, RASA4, RBSN, RDM1, RFC1, RGP1, RHOA, RICTOR, RILP, RIT1, RNASEH2A, RNASEH2C, RNF123, RPRD1B, RPUSD4, RSAD1, RSPH9, RTRAF, SACS,
SAMD4B, SCAF4, SCG5, SCYL1, SEC62, SHOC2, SIGLEC11, SIX1, SLC25A38, SLC25A5, SLC30A9, SLC31A1, SLC35B2, SMARCD2, SMIM3, SMPD4, SNRNP48, SOX2, SOX9, SPAG5, SPCS1, SREBF1, SSX5, STAG1, STN1,
SUCLA2, SUPT3H, TACC3, TAF13, TAF1D, TAF3, TAFAZZIN, TBC1D28, TBL1XR1, TCERG1, TDP2, TEAD1, TEFM, TEKT4, TEN1, THAP5, TIMM8A, TIPARP, TLN1, TMEM11, TMEM167A, TNS3, TOMM70, TPRKB, TRAPPC2L,
TRIM28, TRMT61A, TROAP, TRUB2, TSC22D2, TSEN34, TUBG2, UBA5, UBA6, UBALD2, UBB, UBE2S, UBE4B, UBIAD1, UCHL5, UFL1, UFM1, UNC45A, UNC50, UQCC3, UQCRQ, USE1, USP1, UTP14A, VCL,
VPS45, VPS4A, VPS52, VPS54, WARS2, WDR26, WDR44, WDR48, WHAMM, WWTR1, XAGE3, XRCC1, XRCC2, XYLT2, YEATS2, YIPF5, ZC3H10, ZC3H13, ZFC3H1, ZFP36L1, ZFP36L2, ZNF593, ZNF622, ZNF91, ZSCAN20

Gene list: YKG1
